# GO0070628 proteasome binding

Organism: Homo sapiens
Source: miEAA, miRWalk GO mature

microRNAs (28):
hsa-let-7a-5p, hsa-let-7b-5p, hsa-miR-1226-3p, hsa-miR-125b-5p, hsa-miR-16-5p, hsa-miR-192-5p, hsa-miR-193b-3p, hsa-miR-19b-3p, hsa-miR-204-5p, hsa-miR-215-5p, hsa-miR-222-3p, hsa-miR-23b-3p, hsa-miR-24-3p, hsa-miR-26b-5p, hsa-miR-331-3p, hsa-miR-335-5p, hsa-miR-34a-5p, hsa-miR-378a-5p, hsa-miR-424-5p, hsa-miR-484, hsa-miR-615-3p, hsa-miR-744-5p, hsa-miR-760, hsa-miR-769-3p, hsa-miR-92a-3p,
hsa-miR-92b-3p, hsa-miR-93-3p, hsa-miR-98-5p
